Organism: Xenopus tropicalis
Source: Alliance of Genome Resources disease annotations
Evidence codes: IEA electronic annotation

Associated genes (7):
- LOC100485927 (toll-like receptor 2 type-2): marker via orthology, IEA based on TLR2 (Hsa)
- apcs.3 (amyloid P component, serum gene 1): marker via orthology, IEA based on CRP (Hsa)
- crp.2 (C-reactive protein, pentraxin-related, gene 2): marker via orthology, IEA based on CRP (Hsa)
- rela (RELA proto-oncogene, NF-kB subunit): marker via orthology, IEA based on RELA (Hsa)
- crp.1 (C-reactive protein, pentraxin-related, gene 1): marker via orthology, IEA based on CRP (Hsa)
- apcs.2 (amyloid P component, serum, gene 2): marker via orthology, IEA based on CRP (Hsa)
- tlr2 (toll like receptor 2): marker via orthology, IEA based on TLR2 (Hsa)

Disease: mastoiditis
A middle ear disease characterized by an inflammation of the mucosal lining of the mastoid antrum and the mastoid air cell system inside the mastoid process.
Identifier: DOID:0060322
Synonyms: mastoiditides
Parent terms: is a osteomyelitis; is a otitis media
